# DNA integration

Organism: Saccharomyces cerevisiae S288C
Source: Gene Ontology annotations
Aspect: biological process
Evidence codes: IEA electronic annotation

The process in which a DNA segment is incorporated into another, usually larger, DNA molecule such as a chromosome.

Genes annotated directly: involved in, IEA (47):
YLR157C-B, YMR045C, FLP1, YPL060C-A, YBR012W-B, YHR214C-B, YDR316W-B, YGR161W-B, YBL005W-B, YNL054W-B, YPR158W-B, YDR261C-D, YOR343W-B, YOR142W-B, YCL019W, YGR109W-B, YML045W, YIL082W-A, YAR009C, YPL257W-B, YER160C, YML039W, YDR365W-B, YLR035C-A, YGR038C-B,
YGR161C-D, YDR034C-D, YER138C, YOR192C-B, YOL103W-B, YDR261W-B, YBL100W-B, YJL113W, YDR098C-B, YJR029W, YHL009W-B, YDR210C-D, YNL284C-B, YDR210W-B, YJR027W, YFL002W-A, YGR027W-B, YPR137C-B, YMR050C, YLR410W-B, YPR158C-D, YLR227W-B

Identifier: GO:0015074
Parent terms: is a DNA metabolic process
